Organism: Homo sapiens
Source: CellMarker 2.0
Tissue: Undefined
Condition: normal

Marker genes (9):
- KIF1A (kinesin family member 1A): experiment (PMID 31431722)
- DCLK2 (doublecortin like kinase 2): experiment (PMID 31431722)
- NEFL (neurofilament light chain): experiment (PMID 31431722)
- STMN2 (stathmin 2): experiment (PMID 31431722)
- CALY (calcyon neuron specific vesicular protein): experiment (PMID 31431722)
- EEF1A2 (eukaryotic translation elongation factor 1 alpha 2): experiment (PMID 31431722)
- KCNIP2 (potassium voltage-gated channel interacting protein 2): experiment (PMID 31431722)
- SERPINF1 (serpin family F member 1): experiment (PMID 31431722)
- SNAP25 (synaptosome associated protein 25): experiment (PMID 31431722)

Cell type: Panneuron, Undefined
Papers: Deconstructing Stepwise Fate Conversion of Human Fibroblasts to Neurons by MicroRNAs. Nature immunology 2019 (PMID 31431722)
